MP_DECREASED_INSULIN_SECRETION
Mus musculus, MSigDB 2026.2.Mm, Mammalian Phenotype Ontology

reduction in the production or release of the hormone secreted by beta cells of the pancreas that promotes glucose utilization, protein synthesis, and the formation and storage of neutral lipids

Exact source: MP:0003059

Members (107):
Abhd6, Fkbp1b, Sytl1, Fem1b, Kmt2b, Cisd2, Mpc2, Rims2, Gal, Unc13a, Ffar1, Hmga1, Slc9b2, Sgms1, Rps6kb1, Tgfbi, Gck, Gjd2, Rps6, Cadps2, Cyb5r4, Rnf213, Sox4, Col5a3, Gpr27,
Phpt1, Ins2, Hprt1, Gpr68, Ace, Prlr, Lrp5, Pcsk2, Adipoq, Sgpp2, Rph3al, Slc30a8, Isl1, Aldh1b1, Gem, Trh, Chgb, Hnf1b, Itpr1, Rarres2, Pdx1, Nampt, Sphkap, Ilrun, Afmid,
Il6, Snap25, Ank2, Alx3, Bad, Rab37, Irs1, Gper1, Cacna1e, Glis3, Fam3b, Prkaa2, Prkcd, Hipk3, Clock, Hnf1a, Ero1b, Gpd2, Pik3r1, Chrm3, Uox, E2f1, Sertad1, Cacna1d, Eif2s1,
Nkx2-2, Myrip, P2ry14, Anxa7, Pbx1, Ucn3, Pfkm, Nnt, Lepr, Nkx6-1, Esr2, Cdkal1, Lpin1, Pask, Rapgef3, Stxbp3, Akap5, Lep, Samd4, Cartpt, Mafa, Abcc8, Tcirg1, Zmym2, Nnat,
Kl, Bmal1, Mapk8, Foxa1, Kcnh6, Hint2, Gpr142
